# undetected

Organism: Homo sapiens
Source: Harmonizome dataset GeneRIF Biological Term Annotations
Set type: biological term
Association: gene-biological term associations from literature-supported statements describing functions of genes
Measurement: association by literature curation

Genes (15):
- COMT (catechol-O-methyltransferase)
- HBA1 (hemoglobin subunit alpha 1)
- CASR (calcium sensing receptor)
- BRAF (B-Raf proto-oncogene, serine/threonine kinase)
- APOE (apolipoprotein E)
- C5AR1 (complement C5a receptor 1)
- RB1 (RB transcriptional corepressor 1)
- TERT (telomerase reverse transcriptase)
- ACTB (actin beta)
- EXT1 (exostosin glycosyltransferase 1)
- SSTR5 (somatostatin receptor 5)
- HRAS (HRas proto-oncogene, GTPase)
- PON1 (paraoxonase 1)
- PTGS2 (prostaglandin-endoperoxide synthase 2)
- ARRB1 (arrestin beta 1)
